Organism: Homo sapiens
Source: Enrichr library Rummagene transcription factors
Set type: gene sets mined from supplementary tables of open-access papers
Resource: https://rummagene.com/

Genes (31):
SUN1 SP1 THNSL2 TRPM4 SPTBN4 TAF1L ZNF205 UNC5B SYNGAP1 UTRN TMTC2 SLU7 TAF1 TTC3 ZFP64 SNRNP200 SLC6A8 SLC25A15 SLC13A3 SIK3 SLC39A4 WWC1 TOPBP1 TEP1 ZBTB20
WDR62 TLR9 TREH UBN2 VWCE STAB2

Gene list: PMC9810646-41598 2022 27273 MOESM1 ESM.docx-1-ZNF704 ZNF704
Study: PMC9810646
